# MYB107 (AT3G02940) (part 1 of 3)

Organism: Arabidopsis thaliana
Source: AGRIS AtRegNet

DAP-seq targets, PMID 27203113 (6484):
AT5G64572, BUG22, CYP710A2, AT5G01215, NADP-ME4, HK2, CSLA14, AT1G11340, AT3G44700, WRKY62, AT1G13310, MYB19, GSTU20, AT2G03750, AT5G02540, AFH1, AT1G06265, PP2-A7, AT1G70985, AT2G40113, AT3G47580, AT3G49832, AT2G31730, EXO70G2, AT1G29500,
AT3G45080, PUB23, AT3G49190, AT3G12590, AT5G35753, AT3G62310, AFP2, U1-70K, CRL2, AT3G06390, KCS19, emb1129, AT5G63520, AT4G17900, AT5G15070, AT1G71710, GSL1, AT5G23575, AT4G24140, MSRB5, AT4G37290, AT3G27350, YLS2, AT5G44090, AT5G58540,
AT3G22121, NCRK, AT3G28915, AT2G07540, AT2G44070, FLK, AT3G09200, HAT9, AT3G05746, AT4G35690, AT5G25320, AT1G36675, FRA8, AT5G54661, ATSDI1, MES14, AT3G43230, AT2G46040, CMPG1, AT5G23520, DRT101, AT1G60900, MIND, IRX9-L, AT4G24730,
AT3G52220, AT1G35143, scpl28, AT3G28280, NIK1, AT5G53050, AT2G23710, AT5G12420, AT3G42460, AT5G41680, AT5G16680, AT3G19020, ABCG40, AT3G11405, AT3G62970, AT2G28230, LOL1, HB-12, TOR1, AT3G11100, WOX14, PFK5, AT3G23570, PAT1, AT5G13760,
EML1, AT3G22961, AT1G23120, AT1G80690, CNGC10, NDA2, AT5G61290, ACO1, PHB5, MPK19, AT3G13230, AT1G68820, AT2G37950, GUS3, RSL2, AT4G11385, AT5G25750, AT5G15690, BGLU18, AT3G54940, UBP11, AT3G44980, AT1G17270, AT2G17930, AT3G02860,
PWP2, FTSZ2-2, AT2G03550, AT5G16920, AT4G08160, AT1G30700, RFR1, AT1G57710, WSIP2, AT1G54540, AT2G24545, AT2G33650, AT4G17690, AT3G46658, AT1G67105, AT2G21720, AT2G37200, AT1G76290, AT3G55160, AT5G60390, KOR2, FY, AT5G25210, AT5G45240, AIB,
IDL5, PPD6, AT3G05155, AT2G44830, AT5G07960, AT5G28642, AT1G03400, UPS5, TRM28, RGL3, AT5G03430, AT2G17710, CYP708A1, AT5G02244, AT2G05150, MFP1, OZF1, AT4G30760, AT1G32700, AT4G27570, AT3G57680, AT5G60580, AT2G27180, NUC, AT2G12000,
PUM22, AT3G16510, AT2G26920, RBP45A, AT3G15770, AT2G17760, CYP707A3, AT3G05050, AT5G46915, AT1G60590, ATPMEPCRD, AT4G24175, AT1G21260, AT1G77655, IBR10, AT1G01115, AT3G13226, SCD1, AT4G19590, AT3G56580, AT5G48500, AT5G29890, AT3G04640, AT4G22120, CNGC5,
AT5G22860, AT4G01575, AT1G32260, AT5G51540, ALDH3I1, Cand1, AT3G09915, AT4G22754, AT4G11040, GORK, AT3G03776, AT3G51265, AT3G05770, AT4G22650, AT5G38600, ABCF3, AT3G01325, AT3G05685, AT1G20950, AT4G36770, AT3G43950, bHLH093, AT3G03570, AT2G36881, AT1G63140,
AT5G36860, AT1G26940, AT2G22080, APK2A, AT1G29060, EMS1, AT5G58390, GGPS2, PDF1.3, AT5G54020, AT4G39756, D6PKL1, AT1G27420, AT4G23432, ROPGEF3, AT2G37870, ASG2, AT2G21640, DET2, LSH6, RWP1, WLIM2b, AT4G20030, AT5G03380, AT1G32290,
WPP1, AT1G14686, NUP155, UCC3, tny, AT3G45490, BNQ2, AT1G26890, AT1G10890, EXP3, AT1G74790, AT1G21975, GAD5, AT1G69680, emb2191, AT5G07420, AT3G46345, AT5G35950, AT3G26380, VPS45, AT3G26750, RAD51, AT3G50200, BPC6, AT3G24780,
AT4G34550, FIP2, TT4, AT3G19184, PKP-BETA1, AT1G10180, ABCB24, PLDGAMMA1, SGP1, AT4G06648, AT1G47350, RGP1, TIR1, ACR8, AT3G43352, AT1G06170, BGLU27, SRF8, AT5G04860, AT4G13600, AT3G13061, AT5G22930, AT3G59110, AT4G21910, AT3G17570,
AT1G06710, AT5G46140, RVE2, AT1G20970, AT5G14580, PCK1, SMT3, AT1G30090, AAT, CYP71B14, AT3G05390, AT3G15430, DFB, AT3G29010, PGSIP4, AT3G29633, AT3G06410, LAP3, CcdA, AT5G44380, AT3G45710, AT3G52360, AT3G30733, KAN2, AT5G48560,
AT2G13270, ATCSLC08, AT3G60680, AT2G04115, AT1G52120, AT4G14345, AT2G36550, LOG7, SQD1, RER1B, PIRL3, ATSK12, AT3G54530, BGAL8, AT2G36325, PDCB4, AT4G19112, LCR29, CAO, PMEAMT, AGL52, AT5G04160, ABCG29, MIR160a, SESA4,
MUR4, AT2G47630, VND7, AT1G15125, AT5G20190, AT3G44220, AT3G43050, AT2G22890, AT4G32460, AT5G25800, IGMT5, PLA-I{beta]2, AT5G14470, AT5G28150, ELF8, AT1G31850, AT1G33170, AT3G05440, AT2G19380, AT1G62450, AT2G29340, AT1G79480, AT3G45800, AT4G12640, AT3G05990,
AAP3, AT2G20616, AT4G22485, PUM21, ZFP8, AT5G44600, TPR2, AT3G17340, AT2G14605, OMR1, AT1G32172, AT2G01820, AT1G67480, ICL, AT5G40800, AT4G11745, AP3, AT3G16010, CYP86A8, HKT1, OCT6, AT3G54680, AT1G21740, AT4G19645, AT2G16290,
AT3G44205, UGT72E3, AT4G19670, AT5G27460, AT4G38810, JAG, MYB41, PHYC, UBQ9, RFC3, AT5G59350, AT1G36220, AT5G24640, AT3G12340, AT1G32710, AT2G17410, AT4G03100, AT4G25070, DMC1, AT4G34500, AT2G47410, RALFL4, AT5G09840, AT2G31090, AT5G50840,
AT2G25100, EMB2766, AT5G40090, EX1, WOX12, AT4G28940, AT5G56840, AT3G20510, ENOC, RLP20, AT3G45190, RABG1, DCP5-L, DHS1, MES13, CNGC14, ACR3, AT5G41450, AT5G01880, UGT84A1, AT1G50740, CLE16, AT4G39110, ARPN, AT5G07810,
AT4G19420, MYB42, AT5G53635, KRP2, AT4G00390, LOX6, AGL12, AT5G23170, AT5G36920, AT3G29130, AT5G27950, AT5G08010, APX1, EX2, AT3G47040, AT4G23490, ATMS1, AT2G42520, AT2G15580, IDD16, AT2G18770, AT2G22930, AT3G54363, AT3G54250, AT1G60320,
AHL18, AT1G29710, PYR1, AT1G11360, TBL15, AT2G22380, MS3, AT5G10740, AT1G74300, AT5G25550, AT2G47440, AT5G28500, CLE17, MGT5, DEK1, DRP5A, AT5G44220, GXM3, AT5G03250, AT1G16500, AT1G70340, AT5G26700, PUB4, TRM13, GSTL1,
AT1G41855, AT5G51980, MSH7, WRKY34, AHP1, AT2G27680, PMEPCRF, STN8, AT1G54400, AT1G19390, SOT16, AT5G16040, AT3G13670, HRS1, AT5G25305, SEN1, MIR414, HSF4, WRKY48, PETE1, MYB77, AT3G15010, KCS11, AT1G60420, FaTA,
AT3G55420, AT2G42190, NCED2, AT3G28750, AT2G21130, LAC13, AT5G24430, AAP5, NF-YC9, AT5G63620, TT2, RPT1A, AT1G59535, AT5G60060, DRP4D, AT2G07687, AT1G01471, ATR2, AT1G01490, AT5G39000, AT3G02555, AT2G28140, AT3G42837, AT4G11160, AT1G53110,
AT4G29700, AT5G22070, AT1G04840, KNAT5, AT5G08510, AT1G13195, AT5G13250, SRR1, P1R3, AT1G64240, NFXL1, AT3G48120, RHL41, AT5G56865, AT1G79870, SPK1, AT1G63522, CA1, AT5G08660, AT1G23460, AT2G38152, AT5G03668, AT4G35270, AT1G09176, CHX25,
SPL2, AT1G07220, TIP1;3, AT3G07570, EMB2016, HTH, SEC5A, AT3G29120, PLDEPSILON, PRP3, AT3G11390, BPC5, AT5G51920, AT1G70900, AT1G23240, AT3G25870, AT3G41979, AT1G68905, GILP, SCAR4, AT5G11090, AT3G05835, EXO84B, AT4G08760, iqd32,
AT1G32280, AT5G13410, AT2G36560, NAC007, AT3G43315, AT1G77060, AT1G20967, NRAMP1, AT3G31402, CYP98A3, AAO2, AT3G07860, CRR42, AT1G71000, ADK1, AT1G53930, AT2G06845, TRY, AT2G23870, AT5G56670, FAF4, AT1G52770, AT3G48940, MC1, CYP71A12,
CPK34, FIS2, AT5G39410, AT5G23750, PUM3, AT1G26620, AT5G35615, SK1, ckl10, AT5G50100, AT4G25635, AT2G06500, MS2, AT5G50930, AT5G65030, AT5G20860, AT3G50340, AT3G08620, AT5G16300, PID, MYB79, SP1L5, AT1G55770, AT1G47570, MIZ1,
AT5G46890, IWS1, AT4G19390, CAX3, AT4G15430, FRO3, AT3G26440, EMB2743, ATG12A, AT5G48020, AT5G48610, AT4G14290, MEE16, AT5G15360, COP9, AT1G49250, MOT2, AT2G03931, AT3G09975, CYP94B1, AT1G07760, UF3GT, AT4G01790, AT4G15240, AT3G50370,
AT2G34010, RLP30, AT5G51510, ZFP3, AT1G27285, MAT3, AT5G11130, SAR1, AT5G58520, AGL49, AT4G22820, AMT1;2, FBH4, PIP1;4, AT1G07795, AT5G01020, AT1G48680, AT4G30090, AT5G54980, AT1G21920, NP3, YKT61, AT1G43940, WNK8, AT5G57250,
AT2G45620, AT2G11485, AT3G02290, PROPEP1, LCR15, AT4G23880, AT2G23910, AT5G34780, AT1G28640, AT4G00320, AT5G53775, CYP714A2, AT2G28680, AT2G30630, LSH1, GIS, CYP81F4, AT4G06676, TIR, GT18, VAD1, AT2G23370, AT2G27650, AT3G07280, FRS8,
AT2G18750, MAP1A, AT3G50050, AT4G02340, AT3G46960, AT5G62750, AT4G19720, RLT2, AT3G43460, GPDHC1, GLR2, GAMT2, AT4G23050, AT4G07496, AT1G12990, AT5G28935, AT4G21895, XTH31, EMB2773, AT2G05830, AT1G09920, AT4G04632, AT4G11200, AAE18, AT4G26488,
MYB65, AT3G43652, CYSA, AT5G01610, RLP37, NAI1, AT3G21590, AT5G35960, AT2G01667, IQD22, CDI, PGDH, AT5G19580, AT4G28290, AT3G29830, AT3G33058, AT5G63120, ARLA1A, AT1G02260, AT3G04000, MAB1, AT1G30860, MTHFR1, PDS1, AT1G16210,
AT3G43320, GS2, MIRO3, AT3G03030, PSBP-1, AT2G46320, AT1G29380, AT3G59415, AT3G62990, AT2G29040, RH36, AT3G32047, AT4G16850, TOM40, EMB2024, AT2G15170, SKdZeta, IAA10, EMB1080, ACA7, AT1G23205, ALY3, CPD, EMB3119, AT1G26690,
ILR3, AT1G47930, MYB58, CDS2, ERD4, CIPK18, NF-YC4, AT3G14880, SK7, AT1G29790, AT4G13918, AT4G03340, AGL86, RECA3, AT2G16750, XRN3, CIPK19, ALB3, AT5G44260, CHIA, CLPP4, NAP57, AT3G21330, AT5G05640, AT5G01200,
TBL45, CBF2, AT5G38320, AT1G72290, AT5G02990, TAR1, AT3G04590, AT4G37620, AT5G16610, BGAL5, NDB1, AT5G38790, AT1G13940, TDF1, PDE327, AT1G77800, AT4G34412, UTR3, FUT2, AT1G49070, AT4G26340, AT2G23300, EULS3, CPK26, AT5G49301,
AT2G44430, RHS16, AT5G23890, AGL103, AT4G30170, AT4G26880, AT1G43005, AT4G01090, AT1G70782, AT3G42557, AT5G42210, AT1G22700, PAPS2, AT4G08910, AT3G52030, MEE62, AT5G04830, AT3G02390, CYP83A1, PUM20, AT1G47480, AT1G69630, AT1G03700, DBR1, AT1G48840,
AT5G43403, AT2G17530, AT1G19660, AT2G10020, AT3G23310, AT2G43670, AT4G11375, CHX21, AT3G09430, AT1G77600, RHA1, AT2G20030, RHA1A, AT1G71015, AT3G05858, CAD5, AT1G33010, AT3G49040, AT3G41761, AT1G22980, LPAT4, AT2G37500, WRKY43, AT4G08033, PUB54,
AT1G56610, SDG40, ARF16, AT1G54890, AT1G36490, AT4G28780, AT3G23300, AT3G07470, NIT1, AT2G37130, AT2G28426, AT4G39750, SUT4, APS2, AT1G34320, AT1G42888, AT3G24190, AT2G03140, AT4G18900, PAH1, AT1G60200, AT1G14260, AT3G13370, AT3G26390, AT1G30475,
AT1G32190, AT4G36610, AT4G13680, AT1G72140, AT1G78790, AT2G33780, AT1G19450, AT5G65660, GID1B, MPK7, TMK1, RRC1, AT1G23970, AT2G22660, CKX2, AT5G38520, AT2G11530, AT2G31370, AT2G06020, AT1G63470, FKF1, AHG1, AT4G32370, AT4G08967, PBL1,
LPD1, AT1G66500, AT5G25415, AT3G55677, AT1G49650, RGTA1, CNGC8, AT3G49820, MIR867, PKDM7D, AT4G30350, AT3G44940, AT5G15080, SS3, AT2G24470, AT1G68360, AT1G21540, AT3G62380, AT3G29767, PAS2, AT2G11850, AT5G02850, PGGT-I, BGLU17, AT1G10410,
AT4G02410, AT5G53590, AT5G24650, AT1G64010, ERF13, SON1, AT5G01090, CDPK1, AT2G22510, AT1G71840, AT5G25425, TIP, bZIP5, RPT2, AT1G05660, MKK3, KTF1, PRK2A, AT5G36960, ASA2, AT2G19893, NEK5, AT3G11460, MAKR6, AT1G20290,
PAD4, AT3G25030, CLUB, RPM1, AT4G09630, AT4G11211, MYB6, AT4G17512, AT3G60200, AT3G28155, AT5G54300, WRKY61, PMT5, DGK5, AT2G20110, AT4G39200, AT4G12240, AT1G52620, AT5G10410, AT5G58160, OFP17, AT1G44760, PUB29, PFA-DSP1, HTA12,
PSAL, EDA35, AT1G19900, AT5G23870, TUA4, AT1G78470, AT5G65370, AT4G29710, AT5G22270, AT3G51320, ABCG2, PIE1, TBL8, AT2G10480, AT2G45910, CRCK2, ATL8, AT5G35735, AT4G08094, AT5G35560, AT3G21310, AT3G44605, SGT1B, AT4G18810, AT5G03920,
AT4G31130, AT4G12380, AT3G47965, AT4G13190, MSR2, PTR4, EXO, AT2G01900, AT1G04985, GLP7, TOC1, AT3G21040, AT1G08210, AT2G44640, MYB82, CYP705A30, MBD11, BRU6, PUCHI, AT5G51910, AT4G24710, AT5G41140, POM1, ATSPO11-1, CYP72A7,
ZW2, AT4G21570, AT2G40360, RIE1, AT2G35387, RAP2.7, PSD1, LTP5, AT4G31660, AT2G48000, DMP7, LCR12, AT1G24733, AT3G15600, HEN2, AT1G68350, AT1G58070, ARI6, BIP1, Tic32-IVa, LACS9, PIN4, RGL1, AT2G41170, AT5G22040,
AT4G08830, AT3G02360, MAN7, CHX6A, AT2G09830, CHX11, AT1G72130, ABCG3, AT4G10650, AT1G64180, BZS1, ALDH3F1, AT4G15390, AT5G61300, MUR1, XCP2, LPR1, AT5G54165, RUXF, ERG28, AT1G02990, CKL2, AT2G24760, AT4G08230, AT1G65940,
EIL1, AT5G56990, AT4G35880, GPX2, AT5G63020, IMPA-7, MYB54, AKR2B, CYP78A7, AT1G17345, bZIP19, GTG2, IAR3, AT4G20200, CYCD5;1, AT5G37540, AT4G28230, AT4G18280, CRF3, AT5G50175, PSK2, RNR2A, MYB93, EXO70H2, AT3G57470,
RD21A, ERF7, AT4G10603, AT3G10020, AT5G46877, MBD02, AT3G06665, AT5G45730, AT3G21940, AT1G12390, TCP15, AT2G22201, AT5G35353, AT2G34840, AT2G41225, AT5G37990, AT3G23620, AT5G04885, U6acat, ORP1D, AT5G04550, AT2G42100, ECT8, AT2G05635, AT4G27740,
AT1G56090, ATG18B, AT1G69250, AT5G02580, CYP702A7P, AT2G34620, AT3G60960, AT1G45163, AT4G18180, AT2G23690, LARP1b, scpl48, MEE55, HST, AT5G55340, CMT3, SEP3, AT1G07930, AT5G62970, CYCD3;1, AT4G00695, PEN3, AT4G34760, AT1G06090, AT3G28330,
AT2G13990, AT2G30710, IDD2, MEI1, AT1G36105, AT3G14205, AT4G39580, AT3G61810, AT5G42568, HSFA1E, AT2G06290, AT1G19310, BCE2, EC1.1, AT5G14860, AT2G47010, AT1G71970, PPK1, AT1G76330, TED3, AT1G26761, CIB5, AT4G14746, AT2G15280, AT3G22133,
AT5G53592, AT5G59740, ABCG9, SRF1, AT3G24850, GRXS13, SPT, AT5G01460, MYB109, AT3G22540, APRR2, AT5G18470, AT1G56720, CLPB4, APC1, AT2G34357, AT2G26780, AT5G44500, HAK5, AT2G43220, GAMMA-TIP, AT2G14200, AT5G31838, AT1G78990, AT5G41530,
AT4G23740, AT5G02530, AT3G58830, WOX13, AT5G40920, UGT84B2, HO3, TBL32, IQD26, IDD4, AT2G37370, AT2G46060, CRLK1, ARPC4, AT5G22450, AT5G43620, THO5, AT3G22072, SEX4, HAG2, DFR, RABA2D, WIH1, CPN20, GSTL3,
TET17, AT4G27880, TGA1, AT1G03710, AT2G29910, ERCC1, PAP85, AT2G43470, AT3G53270, AT4G03480, AT3G60790, AT4G05620, AT1G68845, AT1G77610, AT1G19835, AT3G04500, AT2G27980, ABCG22, AT1G12411, Erv1, PROPEP2, CYP86C2, AT5G44470, HAM1, MYB7,
AT1G19480, AT1G24657, AT2G47895, AT1G69828, AT1G20880, SGB1, AT4G10050, AT1G70150, CTEXP, RAC6, AT4G08145, BCDH BETA1, AT3G18900, AT1G13370, AT3G47890, AT3G09032, ALPHA-SNAP1, AT2G28870, AT5G52650, AT3G49060, AT2G37680, AT5G17090, AT1G66310, 4CL3, GLT1,
AT5G28470, AT1G70360, GNA1, AT2G40130, AT2G07020, AMI1, WRKY69, LAC16, AUX1, WRKY39, AT5G35805, AT1G04140, AT3G61962, AT3G30839, AT2G29970, AT5G20820, AT1G29950, DRL1, TTG2, AT4G16442, AT4G31340, Tic20-IV, AT3G61200, AT5G14700, CER10,
AT3G47342, AT2G19146, AT5G12350, AT1G66810, AT3G44765, AT3G02960, PIP5K9, PSAH2, AT1G44790, HEN4, AT4G35500, AT1G14430, emb1441, PERK4, MYB3R-5, AT4G20880, GPAT6, RXF26, AT1G29630, AT5G61660, AO4, AT2G35080, PR4, PDE329, CW7,
AT5G58495, RHD6, AT2G01310, ATP5, AT2G40120, AT5G14140, AT1G02650, AT1G10640, AT4G38781, ILR2, SHM6, PSRP6, AT1G77960, AT4G15980, AT1G35663, AGP10, AT1G21400, AT4G39230, BEH4, AT5G49334, AT3G52790, AT1G10020, AT1G51000, AT4G14020, AT3G11964,
PMP22, ELF9, AT3G10320, AT5G49470, AT1G52390, GAMMA CA1, AT5G62576, JAZ5, JMJ18, PIP5K6, WAK4, AT4G15450, AT2G37930, MEE21, AT5G42232, AT3G14172, TOP3A, EMB2777, SLP3, AT1G07580, VEL1, AT1G80610, AT4G38980, AT1G32650, AT3G27865,
AT3G23170, AT4G13970, AT1G69170, CHR5, AT2G43620, GA2OX8, AT1G28510, G3Pp1, AT2G44820, RLP18, AT3G58980, AT4G22560, DYW1, AT2G27480, AT1G36150, AT4G17080, TCP17, ACR10, AT4G17215, AT3G42653, SR1, AT1G06500, AT2G01275, AT5G11850, LCR73,
AT1G07985, CRK1, AT3G12900, LURP1, SWEET10, EXPA11, AT2G43386, AT2G24683, AT2G37240, DSPTP1, AT2G18620, NRT2:1, AT4G35110, AT2G27770, AT5G50115, AT5G46910, AT5G35207, RS40, emb2735, AT2G37900, AT5G42010, AT1G56233, CIPK17, TMO6, XTH25,
AT2G13840, AT4G21903, AT2G14692, BTF3, ALD1, AT1G36060, chr31, PnsB5, PUP8, AT1G31040, DMP1, AT2G20470, AT2G46810, UBQ7, AT1G29000, CBL10, UMAMIT37, ELC, AT2G19080, ASP4, AT4G01023, GLY3, KAS III, AT5G55670, SUVH4,
GASA1, AT5G17010, AT4G20230, PHO1;H1, J20, XT2, AT3G46350, AT5G53900, CCR4, AT2G29628, AT2G45750, Fes1C, EXPA9, AT5G47710, PRP2, CYP705A3, AT5G51130, PR1, MES11, AT5G49960, CEF, AT3G54930, AT5G16110, AT2G20460, AT3G26235,
FOLK, AT1G67856, AT4G08020, ABI1, RABA1d, HDG1, AT1G75480, AT3G43175, AT2G41980, ACLB-2, AT5G15990, AT5G37410, SUR1, HB18, AT1G56670, AT4G26410, AT1G20130, AT3G63070, UGT85A5, ATMIN7, IRT1, PCS2, AT1G53400, AT4G34588, CHX26,
ADK2, AT1G72110, TIFY8, ORP2B, AT4G24070, NAC073, GRF6, AT5G38400, AT4G34960, EMB3147, AT4G13495, LpxD1, HB-2, ENDO5, AT5G12270, AT2G11670, AT5G17980, STY1, IAA29, SKIP3, AT1G27595, AT3G45220, AT5G24840, AT2G32550, WAVH1,
AFH14, AT1G21470, AT1G47970, IQD3, AT1G14710, AT3G23109, AT1G34418, PERK7, AT5G56610, G6PD3, AT4G22066, CLV3, SYP21, scpl10, AT5G09430, BBX19, AT5G12360, AT2G34210, AT3G15220, AT1G64910, AT5G06610, CYP96A14P, AT5G09830, AT4G00525, AT1G53620,
MYB33, ABCG16, EXPA18, AT5G01870, AT1G34360, PYL1, MYB118, AT2G01580, AT4G32960, CYP86B1, PECT1, AVP1, CYP81D6, AT2G20050, AT3G61700, AT1G51310, PRPS20, AT3G17120, AT2G03640, GL2, NAC028, AT5G57340, AT5G67090, AT4G11690, AT1G23910,
AT5G14260, TRM18, AT2G05950, AT3G11280, CCP1, AT1G79160, AT1G14170, AT5G52390, AT3G05602, AT2G47370, AT5G53588, AT5G48980, Cpn60beta3, NIP2, CIPK2, AT4G32915, AT3G32040, AT3G09990, AT5G19100, NCED9, AT5G40700, AT3G57620, AT3G09720, AT5G54420, AT5G20120,
SAPX, AT2G16980, AT4G29735, REV, AT5G43240, PP2CG1, AT4G19160, AT5G54710, AT4G21890, AT1G53366, AT1G29320, AT1G52420, ABO6, AT3G30510, RAD50, AT1G50691, AT5G46417, SDG20, AT4G14280, AT3G49900, AT5G17760, AT4G18692, YUC9, VTC4, AT3G02510,
LACS2, AT2G24310, AT5G42050, AT2G25890, ABCG30, OEP16-3, EBS5, AT5G24710, AT5G35380, AT3G33009, AT3G28700, PTAC15, AT4G33620, NGA1, AT1G28090, AT1G08340, AT5G03440, ABA4, AT5G33330, AT3G11800, BIR1, APG2, DELTA-OAT, UMAMIT19, AT3G10116,
MIR396b, NCED6, AT4G12423, KCS13, AT2G35850, AT1G64250, AT3G11590, AT2G21990, AT2G33890, NERD, AT4G36010, AT5G66180, AT3G14380, AT2G34800, MMZ2, PAP10, AT5G17000, AT3G09890, AT4G05584, PP2C74, PIN1, AT1G30720, AT3G08885, AT4G14190, AT5G53540,
AT2G41415, MIR869, PCR1, ZF3, AT1G26916, AT4G01897, MIR864, UCN, TPP2, AT1G06840, ftsh3, AT4G38080, VPS60.1, AT3G50030, AT3G16850, AT3G56080, CRK39, AT4G01355, IAA14, AT5G19920, BGAL11, SIAR1, AT4G13611, EGL3, BSK6,
AT5G01225, DUF4, GSTU18, AT1G68270, AT1G05340, AT2G25360, AT5G66830, AT3G51620, DPB2, AT4G22592, AT1G22010, AT2G23440, ECB2, AT4G01870, SSL1, AT5G48220, AT5G44550, AT3G23085, SGR5, AT1G09245, AT1G67060, DRB3, ADL6, AT1G01170, AT1G15270,
CYP51G1, OPT9, CDKD1;1, AT2G12557, AT1G51870, PP2AA2, AT1G44000, SYTD, AGO9, AT5G61110, LBD25, AT5G55970, AT3G11930, AT5G60142, SAMC2, AT5G28469, AT3G21410, AT4G29000, AT1G18700, AAE15, AT4G32920, AT2G18162, BXL1, MIF3, AT3G61198,
AT1G10390, MIR394b, SS2, NQR, AT5G41071, PERK2, FDM2, CIPK8, TIM23-1, AT1G51380, AT3G29230, AT1G43860, CLE19, AT3G30712, AT2G29679, AT1G02952, AT4G10220, AT1G74730, HMGS, KUP5, AT3G43828, AT1G23680, CLE7, SLD1, CSR1,
AT1G55035, AT2G40720, AT2G08986, AT5G44520, AT5G64950, GGP1, HSL2, AT1G77620, AT5G58620, AT2G45040, RGP4, AT1G18720, PSAT, AT5G08600, AT2G27200, AT5G05945, MGDC, ACS, AT1G29070, AT2G01060, XTH29, GGH1, AT1G62310, SRF6, WRKY50,
AT4G10150, AT1G53100, AT2G26790, AT3G05410, XIE, AT1G50954, AT3G27770, IRX3, AT5G53500, ICK1, AT1G58220, SERAT1;1, AT1G70080, AT1G29250, RAB1A, SIS3, GA2OX6, AT2G14440, AT3G30570, AT5G08250, FKBP13, AT4G07666, UVH6, AT1G75891, AT3G24070,
AT3G43442, AT1G29740, AT5G41810, AT3G12000, SUS2, AT3G06770, APX2, AT4G18823, AT4G23840, IQD14, AT3G19910, AT3G29252, QRT3, AT2G42220, VAMP725, AT2G10160, AT5G65760, AT5G19370, AT1G33925, AT5G26620, MYB61, AT1G37162, TEL1, AT2G26340, AT1G12423,
AT1G01225, CPL1, AT2G21300, AT2G37580, AT1G76120, AT4G22785, AT2G27228, TKPR2, AT3G26085, AT1G30750, AT4G19740, AT2G16900, CASP2, AT3G02880, AT4G09670, BCCP2, AT2G35410, RNL, FLA7, UBP19, AT1G57540, AT2G41745, AT1G48440, AT4G35030, AT4G23000,
AT1G77682, AT4G20390, AT5G06730, AT5G55180, RBP-DR1, AT1G31380, AT3G22845, AT2G40802, AT2G12083, SRS2, AT2G42320, AT5G28550, TUA6, AT5G26290, AT3G01560, AT2G34355, TRX2, STP12, AT1G56310, RHS8, AT1G22540, AT4G16670, MYB119, WRKY74, AT3G26990,
AT3G45810, LOG8, DML2, AT5G58920, AT4G04940, AT1G05291, SEC, AT3G19390, AT3G21530, RPP27, AT3G22070, RSH2, AT2G28150, AT5G32460, AT3G24000, AT2G04570, SUVH7, UMAMIT22, AT2G41930, SYP61, AT1G16905, LpxD2, HA4, AT2G12630, AT3G60340,
bZIP6, AT4G04190, AGP17, AT5G64855, AT5G18220, AT4G08092, MSS1, RDM1, NAC083, AT5G56890, PBCP, AT3G19100, UMAMIT10, AT4G03063, AT5G44574, AT3G55573, AT3G22150, AT5G28250, AT3G04560, STP9, AT2G17787, HTA9, AT4G13615, AT4G24550, ALA2,
AT3G46500, AT2G07660, AT5G39920, AT3G60318, AT1G49090, AT5G13090, AT3G60180, AT4G24025, AT1G70500, CAC1, AAE12, XEG113, SADHU10-1, AT1G59780, TOPP7, CSD2, NDB2, MYB72, ABCG26, AT5G50130, MLO12, AT3G57200, NTMC2T5.1, AT3G58510, CHX9,
AT3G28170, AT1G03820, LIP1, TPS11, AT5G43830, AT4G17800, AT3G49480, TBL20, PDIL2-2, AT1G69420, AT2G26110, RAP2.6, GLN1;4, NAC001, SCRL5, RHM1, AT1G33860, AT3G60370, AT2G23450, AT1G14020, AT2G45220, AT5G17795, AT2G38180, AT2G15300, AT3G15920,
AT1G10750, AT2G05810, IAA5, RABA5E, PGSIP3, MEE15, AT3G17365, AT1G09260, AT1G26500, AT5G25530, AT1G62085, AT5G41491, TT12, AT3G29800, AT5G55840, AT3G55590, AT5G27980, AT3G26930, AT5G01960, AT5G45475, AT5G51400, RAN1, CID12, AT1G49750, AGT2,
UBC7, AT1G80520, ABCB28, EIF4G, Z-ISO, AT5G17530, AT2G40990, AT1G03520, NHO1, AT1G55680, AT4G33180, AT5G52130, AT1G14040, STH, AT4G11030, PRMT3, AT1G45150, AT2G39805, AT1G23074, TRM15, LOX1, GME, AT5G50915, AT1G35186, ALDH5F1,
AT5G44360, CRK30, MAN2, AGP11, AT4G09587, GAUT4, NAC042, AT1G25570, SEF, IMK2, J2, AT5G50370, DA1, RIP3, AT5G65130, AT1G04470, AT5G47060, AT5G12850, AT1G21780, AT3G45256, LAC12, AT5G10525, AT3G12170, AT4G09760, AL5,
AT5G23920, AT3G01450, AT1G51320, AT1G70620, CR88, AT1G71240, AT2G07530, HYP1, CHX12, AT3G48770, AT5G40050, AT4G12690, UTR2, AT3G19360, MAML-4, NSP2, AT2G42270, AtkdsA1, AT4G06599, AT5G07310, HB21, AT1G30320, AT2G12660, LBD38, AGL92,
KAB1, AT1G02391, NUP1, F3H, AT3G29787, AT1G24256, HB25, ABCA2, TBL1, GATA4, ER, AT1G31150, AT1G11320, CYP71B38, AT1G48325, AT5G28465, AT3G49050, AT5G38210, AT2G01160, AT2G22620, GAMMA CA2, AT1G36420, AT5G37320, AT2G41160, AT1G56640
